Organism: Homo sapiens
Source: ChEA3 tissue library, osteoblast
Content: genes co-expressed with the factor in samples of this tissue

Co-expressed genes (300):
CAPS2, ZNF611, ABO, ZNF527, CFAP69, C4BPB, ZNF546, TMC2, FAM47E, ZBP1, IGFL4, AC008072.1, FBXO15, FGF13, ACSM2A, TMPRSS4, FCRL5, ZNF670-ZNF695, CTCFL, LILRB4, AKR1B15, RP11-124L9.2, ZDHHC15, ANKRD36BP2, EYS,
GTF2IRD2, ERVW-1, ZNF429, HTN1, ASB4, TMEM236, NPAP1, CCDC30, GALR1, APOL4, ZNF382, ZNF431, ODF2L, AGO3, DIPK2B, ALOX12P2, TAC4, CTD-2554C21.2, FAM227A, RP11-455G16.1, UBE2Q2P2, CLN5, FAM186A, RP11-749H20.3, ZNF233,
MYORG, ZNF26, NDUFB9P1, IQCF3, KCNV1, EFCAB3, YBX1P7, POTEC, GOLGA2P5, STK33, SULT1C5P, ADH4, RDH16, ZNF483, ZNF571, ZNF385C, USP8, RP11-1023L17.2, EFCAB12, ITK, B4GALNT2, SERPINA10, INTU, NCMAP, RP11-526A4.1,
CCDC122, PATE4, RP11-346C16.6, ZNF766, ZNF37A, SMAD2, PDE6A, INSL6, TBC1D32, ATP9B, CCDC125, RPAP2, CCL16, UNC80, TCEANC, FER1L5, DNAJC19P6, GADL1, CTD-2311M21.2, FYB2, ZNF568, FTO, CD6, RP11-452D2.2, ASPA,
MPV17L, RORC, HYDIN, ATXN3, ANXA13, TOGARAM2, KIAA2012, FAM228B, GTF2IP7, ZNF430, PLEKHD1, CSMD3, EFCAB6, HMGN1P12, MYLK3, AL023806.1, IGSF6, ETFBKMT, RP11-719K4.7, TRAPPC3L, OR7D2, MYH7B, HTRA4, ADGRE2, REL,
TEX9, ADAM32, ACOXL, SFT2D2, CYP46A1, NOX5, ZNF765, KLRD1, NOPCHAP1, ZNF562, LRRC74B, RP11-386I23.1, CCDC169, SLC28A2, DNM1P51, RGSL1, HCAR1, AC109344.1, LECT2, ZNF383, ZNF19, ZNF445, AL596220.1, ARHGAP15, LPAL2,
PLIN5, TPH2, PIK3C2G, STK31, GUSBP2, RP1-76C18.1, ZNF844, MRPS17P1, FRK, ZNF268, RGR, CSPG4P12, COX5BP3, ADGRF1, PRDM7, HELB, ZNF814, C12orf76, CHP2, ZNF345, C10orf53, KCNE1, SPATA6L, SLC22A25, ABCB5,
OLA1P3, DCDC1, KCNB1, CFTR, HLA-DQA1, ATP10B, ACSM3, RP11-188P8.3, ZNF493, ZNF891, ZNF347, SLFN12L, MDM4, ESCO1, INMT, MEGF11, PCBD2, PPP5D1P, RP5-1063M23.3, DELEC1, RP11-823P9.3, F2RL3, SEC14L6, SCAI, NMNAT1,
ZNF606, ZNF333, ZNF7, RP11-646I6.3, ZNF426, AC011242.5, CTD-2110K23.1, NLRC3, RABGAP1L, ANKLE1, SLC25A39P1, RP11-169L17.3, BAZ2B, CIAO2AP1, GRHL2, ADGRD2, CFAP221, CFAP107, ANKRD20A19P, PCDHA4, GRM6, MGAT4C, ZBTB25, SNX29P2, KMO,
LINC02898, ZNF37BP, MYO15A, SLC24A2, ATP5MGL, NXNL2, MTARC1, RP11-484L7.1, ZNF554, ODAD1, FAM135B, ECT2L, ZNF675, OTUD4P1, SYCP1, UTS2B, ONECUT3, ZNF713, RP4-682E18.1, SLC6A2, CYB5R5, NRSN1, RP11-467I20.4, NRDE2, EPPIN,
FMO5, WTIP, PDE12, AMD1P4, PTPN7, IGKV1-33, RP11-116O11.2, DNAI4, RBFOX3, SLC60A2, WDPCP, ZNF717, RP3-492P14.2, LSM3P2, MIPOL1, ALG11, CATSPER2, CYP4A11, PROM1, HMGB1P23, RP11-307A17.2, SEC14L5, PPIL6, GABPB2, DNAH6,
NEDD4, ZNF200, RP11-9J18.1, CCDC162P, ALDH8A1, WHAMMP3, EFHC1, TTYH1, TMEM213, SRGAP3, MYCBPAP, SIGLEC8, LRRC57, CYP3A5, MRLN, TNR, ADGRG2, ZKSCAN3, OPRD1, HNRNPA1P54, HTN3, FBXL20, RP11-536C10.3, KIR3DX1, SLC6A20

Transcription factor: ZNF471 (zinc finger protein 471)
